# GOBP_EXCITATORY_CHEMICAL_SYNAPTIC_TRANSMISSION

Organism: Homo sapiens
Source: MSigDB 2026.2.Hs, GO biological process

excitatory chemical synaptic transmission

Members (9):
GRIN1, GRIN2A, GRIN2B, GRIN2C, GRIN2D, PDLIM4, PVALB, SHISA6, SSH1

Exact source: GO:0098976
